Organism: Homo sapiens
Source: DisGeNET, all sources
Class: Neoplastic Process

Score below 0.1, mostly text-mined (122):
CHGA SST MEN1 POMC TP53 ASCL1 CD44 ELK3 EPHB1 GAST SLC6A2 TGFB1 OTP CD274 CTNNB1 EGFR PAX5 RET SSTR1 SSTR2 SYP SCLC1 MTA1 ACTB AMY1A
AMY1B AMY1C AMY2A AMY2B APP AQP4 STS BAAT BCL2 CALCA CASP8 CCNA2 CDKN1B CDX2 CFTR CPE DES EGF ERBB2 ERBB3 ERBB4 ETS1 FGF3 FOS FOSB
GABPA GCG GHRH GIP GLI1 GSK3B HOXC6 IGF1 ISL1 JUN JUNB JUND KIT KRT19 STMN1 LUM SMAD4 MGMT ABCC1 MSH2 MYC NF1 NFE2L2 NFKB1 NOTCH1
NTS SERPINE1 PDGFRA PIK3CA PIK3CB PIK3CD PIK3CG PITX1 PLAU PLG MAPK3 MAP2K1 PYY PTH PTHLH RAF1 RNASE3 SDHD SIM2 SLC2A1 SLC3A2 SMS STC1 TAC1 TGFA
TGFB2 TGFB3 TTF1 TTR VIM KMT2D SPHK1 GPRC5A CARTPT KEAP1 BCL2L11 CIB1 DLL3 POLQ MYCBP GHRL BCOR CMAS INTS2 MARCKSL1 WLS NUTM1

Disease: Carcinoid tumor no ICD-O subtype
UMLS: C0334299
